Organism: Homo sapiens
Source: Harmonizome dataset GeneRIF Biological Term Annotations
Set type: biological term
Association: gene-biological term associations from literature-supported statements describing functions of genes
Measurement: association by literature curation

Genes (20):
ALKBH1 APC APEX1 ATMIN FEN1 MPG NBN NEIL1 OGG1 POLB POLD1 POLE POLL REV1 REXO4 RPS3 SUMO1 SUMO2 TDG XRCC6

Set: abasic
